Organism: Homo sapiens
Source: Enrichr library GO Molecular Function 2026
Set type: genes annotated to a Gene Ontology molecular function
Resource: http://www.geneontology.org/

Genes (19):
- PLBD1 (phospholipase B domain containing 1)
- LIPC (lipase C, hepatic type)
- PLA2G10 (phospholipase A2 group X)
- ABHD16B (abhydrolase domain containing 16B)
- PNLIPRP2 (pancreatic lipase related protein 2 (gene/pseudogene))
- LIPI (lipase I)
- ABHD12 (abhydrolase domain containing 12, lysophospholipase)
- ABHD5 (abhydrolase domain containing 5, lysophosphatidic acid acyltransferase)
- LIPH (lipase H)
- LYPLA1 (lysophospholipase 1)
- ABHD16A (abhydrolase domain containing 16A, phospholipase)
- DDHD2 (DDHD domain containing 2)
- ABHD8 (abhydrolase domain containing 8)
- PITPNM3 (PITPNM family member 3)
- GDPD5 (glycerophosphodiester phosphodiesterase domain containing 5)
- LIPG (lipase G, endothelial type)
- LPL (lipoprotein lipase)
- DDHD1 (DDHD domain containing 1)
- SEC23IP (SEC23 interacting protein)

Gene set: Phospholipase Activity (GO:0120569)
